Relations of Homo sapiens ZNF79 in MSigDB transcription factor motif sets, through Pathway Commons

ZNF79 has its expression controlled by ELK1; GABPA; GABPB2.